GO term: Rb-E2F complex
Species: Macaca mulatta
Database: Gene Ontology annotations
Description: A multiprotein complex containing a heterodimeric E2F transcription factor and a Retinoblastoma (Rb) family member. This complex is capable of repressing transcription of E2F-regulated genes in order to regulate cell cycle progression.
Identifier: GO:0035189
Synonyms: retinoblastoma-E2F complex
Parent terms: is a RNA polymerase II transcription regulator complex
Aspect: cellular component
Evidence codes: IBA biological aspect of ancestor; IEA electronic annotation

Genes annotated directly (3):
- E2F1 (E2F transcription factor 1): part of, IBA; IEA
- RB1 (RB transcriptional corepressor 1): part of, IBA; IEA
- TFDP1 (transcription factor Dp-1): part of, IEA
